brain nucleus
Danio rerio, FishEnrichr library Anatomy GeneRIF Predicted zscore

Set type: genes predicted for the term from their co-expression with genes already linked to it

Genes (48):
arxa, ascl1b, bhlhe22, bhmt, boc, cdh2, col2a1a, col4a5, col4a6, cyp26c1, dbx1b, dla, dld, egfl6, epha4a, fbn3, fgfr2, fras1, frem1b, frem2a, frem3, gbx2, gli1, gli2a, gli2b,
greb1, hoxd4a, isl2a, lama5, lamb1a, mdka, meis1b, neurog1, notch3, nr2e1, nr2f1a, pou3f2b, prdm12b, ptch2, six3b, slc6a5, sox21a, sox9a, stac3, tfap2a, vim, vsx2, znf503
